Organism: Homo sapiens
Source: ChEA3 tissue library, osteoblast
Content: genes co-expressed with the factor in samples of this tissue

Co-expressed genes (300):
ZNF577, TUBE1, KIF3A, ZNF320, ZNF415, SH3YL1, ZNF83, DMTF1, ALDH1L2, GPR135, TTC13, ZNF846, NFAT5, PTPRM, CDC16, ZKSCAN1, ZMYM6, ZNF404, ZNF248, ZFC3H1, ZNF84, SLC35B3, ZNF117, RNF146, PREPL,
ITFG1, SIDT2, SPIN3, ZNF10, ZNF449, ZNF841, ZNF234, ACAD11, CSAD, ZNF528, GCNA, GPX8, IDS, DCAF5, OGT, CLCC1, RNF170, KIAA0753, GLS, SOS1, CCPG1, DNAJC10, RNPC3, ZNF135, GOLM2,
FEM1B, PPIP5K1, RP11-49C9.2, ZSCAN30, HERPUD1, SIPA1L1, MMAA, AC074141.3, ZNF419, AC068279.3, GOLGA6L5P, ZNF677, GATAD1, PTPN21, FAM219B, ATP6AP2, RAB2B, MARF1, SUPT7L, GOLGA8N, ZNF224, STX7, SEL1L, RALGAPB, BCLAF3,
KLHL27, ANKRD42, PRMT2, SENP6, ZFP2, GOLGB1, CCDC191, RTN4, HEATR5A, BTBD19, RP11-419C5.2, ZNF251, PHLDB1, PJVK, SERINC1, ZMAT3, ARMCX2, NBPF12, TMPRSS9, CTD-2623N2.3, SMG1P7, ZNF397, ARID4A, EIF4G3, LRRC37A3,
ZNF470, MAP4K5, PLXNA3, TMEM260, INTS3, SEC63, ITGA11, ABCA2, ZNF154, TTC14, RP4-800G7.2, USP48, HGSNAT, TMEM267, CYP2E1, RNF6, TMEM47, FYRD1, CTBS, EXD2, WNK1, NCSTN, CAPRIN2, PON2, LHX4,
SLC46A3, NEMF, RCOR3, RP11-927P21.5, MPHOSPH8, ZNF337, ERV3-1, ZFP90, KMT5B, COPZ2, ADCY6, PHKB, STK38, NFE2L1, PAFAH2, PLA2G12A, ZNF761, KIAA1671, FRG1BP, PRKAB2, NRBP2, ZNF25, RNF103, FAM8A1, GLT8D1,
ZNF329, AC005517.3, MT-ND4L, ATF7, RNF11, CAMTA2, POLI, ZDHHC21, ZNF559-ZNF177, TRIM66, HERC2P9, KLHDC1, SERINC3, CLIP1, ATP6V0A1, YTHDF3, PDCD6IP, AF011889.5, NFE2L2, EZH1, GPBP1L1, ETFDH, ALG13, UBN2, LMO7,
CEACAM19, GABBR1, ZNF862, USP32P1, MT-ND5, POLN, PEAK1, TMEM254, ZNF334, FAM231D, DAAM1, SAXO4, THBS3, ATP11B, ALDH5A1, SKIL, MEF2A, CEP290, TCAF1, MZF1, ATOSA, POGZ, ERLEC1, ITGAV, HERC2P2,
PLGLB1, SRSF11, CPEB2, ADCY10P1, UBE2Q2P1, TRIM52, FBXO11, RHBDD1, CCDC80, CRIPAK, BRAF, CLTCL1, SS18, GCC2, ZNF767P, DYNC2I1, CRYGS, RP11-295K3.1, MT-ND6, CALML6, ERP44, PFN1P2, RP11-1212A22.4, ITM2B, ARMCX3,
XPOT, ZKSCAN7, TMEM131, COG5, SAMD9L, NAPEPLD, RABL2A, CCDC158, GOPC, RP11-295P9.13, ZFHX2, OGA, AGAP6, GON4L, VPS36, WIPF2, ZNF610, NEK1, CCNT2, ZNF561, IFITM10, IFNAR1, TTLL3, ZFP28, NALCN,
KIAA0232, SLC2A11, NT5C2, TCTN1, GARIN1A, AC138969.4, MT-CYB, CALD1, GTF2IP12, TPD52L1, FHIP1B, FBN1, AKTIP, EDEM3, VPS13A, ZNF655, OSBPL2, ZNF181, PLEKHA1, LAT, BAG2, WDR26, JRKL, CEP126, BMPR2,
MIGA1, ZNF418, ZNF432, CPQ, PRRG1, PKD2, DCAF17, LIMA1, TMEM168, PIGG, LATS1, GFPT1, ENTPD4, HEG1, LMLN, KLC1, AKAP11, BMS1P1, ITGBL1, RAD17, TAB3, CLCN3, TMEM175, GPC4, TAF1

Transcription factor: ZNF605 (zinc finger protein 605)
